BO-264
Homo sapiens, Probes & Drugs

Targets (4):
- CYP2C9 (cytochrome P450 family 2 subfamily C member 9): biochemical pActivity 5.58
- CYP3A4 (cytochrome P450 family 3 subfamily A member 4): biochemical pActivity 4.8
- TACC3 (transforming acidic coiled-coil containing protein 3): inhibitor; biochemical pActivity 8.82; cellular pActivity 6.8
- CYP2D6 (cytochrome P450 family 2 subfamily D member 6 (gene/pseudogene)): biochemical pActivity 4.73
